Disease: oculocutaneous albinism type IA
Species: Rattus norvegicus
Database: Alliance of Genome Resources disease annotations
Description: An oculocutaneous albinism that has material basis in an autosomal recessive null mutation of TYR on chromosome 11q14.3 with no residual protein activity.
Identifier: DOID:0070094
Synonyms: albinism 1; albinism I; ATN; OCA1; OCA1A; Oculocutaneous Albinism Type 1
Parent terms: is a Oculocutaneous Albinism Type I, Temperature-Sensitive
Evidence codes: IEA electronic annotation

Associated genes (1):
- Tyr (tyrosinase): implicated via orthology, IEA based on TYR (Hsa)
